Disease: psoriasis
Species: Xenopus laevis
Database: Alliance of Genome Resources disease annotations
Description: A skin disease that is characterized by patches of thick red skin and silvery scales.
Identifier: DOID:8893
Synonyms: palmoplantaris pustulosis; PALMOPLANTAR PUSTULOSIS; Psoriases; pustular psoriasis 2; pustular psoriasis of palms and soles; pustulosis of palms and soles
Parent terms: is a autoimmune disease of skin and connective tissue; is a primary immunodeficiency disease; is a Papulosquamous Skin Diseases
Child terms with annotated genes: psoriasis 2 (1); psoriasis 15 (2); pustulosis of palm and sole (4); psoriatic arthritis (18)
Evidence codes: IEA electronic annotation

Associated genes (106):
- alb.S (albumin S homeolog): implicated via orthology, IEA based on ALB (Hsa)
- vegfa.L (vascular endothelial growth factor A L homeolog): marker via orthology, IEA based on VEGFA (Hsa) | implicated via orthology, IEA based on VEGFA (Hsa)
- anxa1.S (annexin A1 gene 1 S homeolog): marker via orthology, IEA based on ANXA1 (Hsa)
- itgb1.L (integrin subunit beta 1 L homeolog): implicated via orthology, IEA based on ITGB1 (Hsa)
- anxa1.3.S (annexin A1 gene 3 S homeolog): marker via orthology, IEA based on ANXA1 (Hsa)
- comt.S (catechol-O-methyltransferase S homeolog): implicated via orthology, IEA based on COMT (Hsa)
- cfh.L (complement factor H L homeolog): marker via orthology, IEA based on CFH (Hsa)
- cav1.S (caveolin 1 S homeolog): marker via orthology, IEA based on CAV1 (Hsa)
- flt1.S (fms-related tyrosine kinase 1 S homeolog): marker via orthology, IEA based on FLT1 (Hsa)
- epas1.L (endothelial PAS domain protein 1 L homeolog): marker via orthology, IEA based on EPAS1 (Hsa)
- itgb1.S (integrin subunit beta 1 S homeolog): implicated via orthology, IEA based on ITGB1 (Hsa)
- tgfb1.L (transforming growth factor beta 1 L homeolog): marker via orthology, IEA based on TGFB1 (Hsa) | implicated via orthology, IEA based on TGFB1 (Hsa)
- kdr.S (kinase insert domain receptor S homeolog): marker via orthology, IEA based on KDR (Hsa)
- mki67.L (marker of proliferation Ki-67 L homeolog): marker via orthology, IEA based on MKI67 (Hsa)
- ccr2.S (chemokine (C-C motif) receptor 2 S homeolog): marker via orthology, IEA based on CCR2 (Hsa)
- crp.L (C-reactive protein, pentraxin-related L homeolog): marker via orthology, IEA based on CRP (Hsa)
- cat.L (catalase, gene 1 L homeolog): marker via orthology, IEA based on CAT (Hsa)
- sod2.S (superoxide dismutase 2 S homeolog): marker via orthology, IEA based on SOD2 (Hsa)
- mbl2.L (mannose binding lectin 2 L homeolog): implicated via orthology, IEA based on MBL2 (Hsa)
- cat.3.S (catalase, gene 3 S homeolog): marker via orthology, IEA based on CAT (Hsa)
- tnfrsf1a.L (TNF receptor superfamily member 1A L homeolog): marker via orthology, IEA based on TNFRSF1A (Hsa)
- mki67.S (marker of proliferation Ki-67 S homeolog): marker via orthology, IEA based on MKI67 (Hsa)
- cav1.L (caveolin 1 L homeolog): marker via orthology, IEA based on CAV1 (Hsa)
- nampt.L (nicotinamide phosphoribosyltransferase L homeolog): marker via orthology, IEA based on NAMPT (Hsa)
- cdkn1a.L (cyclin-dependent kinase inhibitor 1A L homeolog): marker via orthology, IEA based on CDKN1A (Hsa)
- il10.L (interleukin 10 L homeolog): implicated via orthology, IEA based on IL10 (Hsa)
- cast.S (calpastatin S homeolog): implicated via orthology, IEA based on CAST (Hsa)
- tgfb1.S (transforming growth factor beta 1 S homeolog): marker via orthology, IEA based on TGFB1 (Hsa) | implicated via orthology, IEA based on TGFB1 (Hsa)
- crp.4.L (C-reactive protein, pentraxin-related, gene 4 L homeolog): marker via orthology, IEA based on CRP (Hsa)
- ccl20.L (C-C motif chemokine ligand 20 L homeolog): marker via orthology, IEA based on CCL20 (Hsa)
- cfb.L (complement factor B L homeolog): implicated via orthology, IEA based on CFB (Hsa)
- ppard.S (peroxisome proliferator activated receptor delta S homeolog): implicated via orthology, IEA based on PPARD (Hsa)
- adrb2.S (adrenoceptor beta 2 S homeolog): implicated via orthology, IEA based on ADRB2 (Hsa) | marker via orthology, IEA based on ADRB2 (Hsa)
- anxa1.2.L (annexin A1 gene 2 L homeolog): marker via orthology, IEA based on ANXA1 (Hsa)
- cfh.S (complement factor H S homeolog): marker via orthology, IEA based on CFH (Hsa)
- tlr2.S (toll like receptor 2 S homeolog): marker via orthology, IEA based on TLR2 (Hsa)
- cd40.L (CD40 molecule, TNF receptor superfamily member 5 L homeolog): implicated via orthology, IEA based on CD40 (Hsa)
- gstm1.S (glutathione S-transferase mu 1 S homeolog): marker via orthology, IEA based on GSTM1 (Hsa)
- igf1.S (insulin like growth factor 1 S homeolog): marker via orthology, IEA based on IGF1 (Hsa)
- stat3.L (signal transducer and activator of transcription 3 gene 1 L homeolog): implicated via orthology, IEA based on STAT3 (Hsa)
- tnf.L (tumor necrosis factor L homeolog): implicated via orthology, IEA based on TNF (Hsa)
- gstk1.S (glutathione S-transferase kappa 1 S homeolog): marker via orthology, IEA based on GSTK1 (Hsa)
- c2.L (complement C2 L homeolog): implicated via orthology, IEA based on C2 (Hsa)
- cat.2.S (catalase, gene 2 S homeolog): marker via orthology, IEA based on CAT (Hsa)
- il18.L (interleukin 18 gene 1 L homeolog): marker via orthology, IEA based on IL18 (Hsa)
- cfi.L (complement factor I L homeolog): marker via orthology, IEA based on CFI (Hsa)
- rbp4.S (retinol binding protein 4 S homeolog): marker via orthology, IEA based on RBP4 (Hsa)
- irak1.L (interleukin 1 receptor associated kinase 1 L homeolog): marker via orthology, IEA based on IRAK1 (Hsa)
- ccr2.L (chemokine (C-C motif) receptor 2 L homeolog): marker via orthology, IEA based on CCR2 (Hsa)
- anxa1.2.S (annexin A1 gene 2 S homeolog): marker via orthology, IEA based on ANXA1 (Hsa)
- vdr.L (vitamin D receptor L homeolog): implicated via orthology, IEA based on VDR (Hsa)
- cyp1a1.S (cytochrome P450 family 1 subfamily A member 1 S homeolog): implicated via orthology, IEA based on CYP1A1 (Hsa)
- gstt1.L (glutathione S-transferase theta 1 L homeolog): marker via orthology, IEA based on GSTT1 (Hsa)
- cdkn1a.S (cyclin-dependent kinase inhibitor 1A S homeolog): marker via orthology, IEA based on CDKN1A (Hsa)
- vegfa.S (vascular endothelial growth factor A S homeolog): marker via orthology, IEA based on VEGFA (Hsa) | implicated via orthology, IEA based on VEGFA (Hsa)
- tap2.L (transporter 2, ATP-binding cassette, sub-family B (MDR/TAP) L homeolog): implicated via orthology, IEA based on TAP2 (Hsa)
- stat4.L (signal transducer and activator of transcription 4 L homeolog): implicated via orthology, IEA based on STAT4 (Hsa)
- cfb.S (complement factor B S homeolog): implicated via orthology, IEA based on CFB (Hsa)
- ctla4.L (cytotoxic T-lymphocyte associated protein 4 L homeolog): implicated via orthology, IEA based on CTLA4 (Hsa)
- adrb2.L (adrenoceptor beta 2 L homeolog): implicated via orthology, IEA based on ADRB2 (Hsa) | marker via orthology, IEA based on ADRB2 (Hsa)
- tnf.S (tumor necrosis factor S homeolog): implicated via orthology, IEA based on TNF (Hsa)
- il13ra1.L (interleukin 13 receptor subunit alpha 1 L homeolog): marker via orthology, IEA based on IL13RA1 (Hsa)
- sod2.L (superoxide dismutase 2 L homeolog): marker via orthology, IEA based on SOD2 (Hsa)
- igf1.L (insulin like growth factor 1 L homeolog): marker via orthology, IEA based on IGF1 (Hsa)
- comt.L (catechol-O-methyltransferase L homeolog): implicated via orthology, IEA based on COMT (Hsa)
- ctla4.S (cytotoxic T-lymphocyte associated protein 4 S homeolog): implicated via orthology, IEA based on CTLA4 (Hsa)
- kdr.L (kinase insert domain receptor L homeolog): marker via orthology, IEA based on KDR (Hsa)
- tnfrsf1a.S (TNF receptor superfamily member 1A S homeolog): marker via orthology, IEA based on TNFRSF1A (Hsa)
- nampt.S (nicotinamide phosphoribosyltransferase S homeolog): marker via orthology, IEA based on NAMPT (Hsa)
- bank1.L (B cell scaffold protein with ankyrin repeats 1 L homeolog): implicated via orthology, IEA based on BANK1 (Hsa)
- anxa1.3.L (annexin A1 gene 3 L homeolog): marker via orthology, IEA based on ANXA1 (Hsa)
- epas1.S (endothelial PAS domain protein 1 S homeolog): marker via orthology, IEA based on EPAS1 (Hsa)
- tlr2.L (toll like receptor 2 L homeolog): marker via orthology, IEA based on TLR2 (Hsa)
- il13ra1.S (interleukin 13 receptor subunit alpha 1 S homeolog): marker via orthology, IEA based on IL13RA1 (Hsa)
- ccl20.S (C-C motif chemokine ligand 20 S homeolog): marker via orthology, IEA based on CCL20 (Hsa)
- irak1.S (interleukin 1 receptor associated kinase 1 S homeolog): marker via orthology, IEA based on IRAK1 (Hsa)
- hif1a.L (hypoxia inducible factor 1 subunit alpha L homeolog): marker via orthology, IEA based on HIF1A (Hsa)
- cfi.S (complement factor I S homeolog): marker via orthology, IEA based on CFI (Hsa)
- cd40.S (CD40 molecule, TNF receptor superfamily member 5 S homeolog): implicated via orthology, IEA based on CD40 (Hsa)
- cat.3.L (catalase, gene 3 L homeolog): marker via orthology, IEA based on CAT (Hsa)
- rbp4.L (retinol binding protein 4 L homeolog): marker via orthology, IEA based on RBP4 (Hsa)
- clu.L (clusterin L homeolog): marker via orthology, IEA based on CLU (Hsa)
- cadm2.S (cell adhesion molecule 2 S homeolog): implicated via orthology, IEA based on CADM2 (Hsa)
- dusp1.L (dual specificity phosphatase 1 L homeolog): marker via orthology, IEA based on DUSP1 (Hsa)
- gstk1.L (glutathione S-transferase kappa 1 L homeolog): marker via orthology, IEA based on GSTK1 (Hsa)
- il18.S (interleukin 18 gene 1 S homeolog): marker via orthology, IEA based on IL18 (Hsa)
- cat.2.L (catalase, gene 2 L homeolog): marker via orthology, IEA based on CAT (Hsa)
- alb.L (albumin L homeolog): implicated via orthology, IEA based on ALB (Hsa)
- hif1a.S (hypoxia inducible factor 1 subunit alpha S homeolog): marker via orthology, IEA based on HIF1A (Hsa)
- cast.L (calpastatin L homeolog): implicated via orthology, IEA based on CAST (Hsa)
- apoe.S (apolipoprotein E S homeolog): implicated via orthology, IEA based on APOE (Hsa)
- vdr.S (vitamin D receptor S homeolog): implicated via orthology, IEA based on VDR (Hsa)
- flt1.L (fms-related tyrosine kinase 1 L homeolog): marker via orthology, IEA based on FLT1 (Hsa)
- lta.L (lymphotoxin alpha L homeolog): implicated via orthology, IEA based on LTA (Hsa)
- cadm2.L (cell adhesion molecule 2 L homeolog): implicated via orthology, IEA based on CADM2 (Hsa)
- il10.S (interleukin 10 S homeolog): implicated via orthology, IEA based on IL10 (Hsa)
- dusp1.S (dual specificity phosphatase 1 S homeolog): marker via orthology, IEA based on DUSP1 (Hsa)
- cyp1a1.L (cytochrome P450 family 1 subfamily A member 1 L homeolog): implicated via orthology, IEA based on CYP1A1 (Hsa)
- lta.S (lymphotoxin alpha S homeolog): implicated via orthology, IEA based on LTA (Hsa)
- ptpn22.L (protein tyrosine phosphatase non-receptor type 22 L homeolog): implicated via orthology, IEA based on PTPN22 (Hsa)
- crp.2.L (C-reactive protein, pentraxin-related, gene 2 L homeolog): marker via orthology, IEA based on CRP (Hsa)
- comt.2.S (catechol-O-methyltransferase gene 2 S homeolog): implicated via orthology, IEA based on COMT (Hsa)
- anxa1.L (annexin A1 gene 1 L homeolog): marker via orthology, IEA based on ANXA1 (Hsa)
- gstp1.L (glutathione S-transferase pi 1 L homeolog): marker via orthology, IEA based on GSTP1 (Hsa)
- apoe.L (apolipoprotein E L homeolog): implicated via orthology, IEA based on APOE (Hsa)
- crp.2.S (C-reactive protein, pentraxin-related, gene 2 S homeolog): marker via orthology, IEA based on CRP (Hsa)

Further genes annotated to more specific terms (8):
- mmp1.S (matrix metallopeptidase 1 S homeolog)
- pecam1.S (platelet and endothelial cell adhesion molecule 1 S homeolog)
- ap1s3.S (adaptor related protein complex 1 subunit sigma 3 S homeolog)
- mmp1.L (matrix metallopeptidase 1 L homeolog)
- mmp3.L (matrix metallopeptidase 3 L homeolog)
- card14.L (caspase recruitment domain family member 14 L homeolog)
- pecam1.L (platelet and endothelial cell adhesion molecule 1 L homeolog)
- ap1s3.L (adaptor related protein complex 1 subunit sigma 3 L homeolog)
